Set: hsa-miR-373-3p
Species: Homo sapiens
Database: Harmonizome dataset MiRTarBase microRNA Targets
Link: http://mirtarbase.mbc.nctu.edu.tw/php/detail.php?mirtid=MIRT000056
Set type: microRNA
Association: target gene-microRNA associations from low-throughput or high-throughput microRNA targeting studies
Measurement: association by data aggregation

Genes (76):
- STX11 (syntaxin 11)
- GPSM2 (G protein signaling modulator 2)
- TBC1D2 (TBC1 domain family member 2)
- CDK19 (cyclin dependent kinase 19)
- TNFAIP1 (TNF alpha induced protein 1)
- SLC60A2 (solute carrier family 60 member 2)
- XPA (XPA, DNA damage recognition and repair factor)
- ANKRD13B (ankyrin repeat domain 13B)
- MICA (MHC class I polypeptide-related sequence A)
- RAD52 (RAD52 DNA repair protein)
- MKRN1 (makorin ring finger protein 1)
- HSPA14 (heat shock protein family A (Hsp70) member 14)
- BAZ1A (bromodomain adjacent to zinc finger domain 1A)
- UBXN1 (UBX domain protein 1)
- PDIK1L (PDLIM1 interacting kinase 1 like)
- CMTM4 (CKLF like MARVEL transmembrane domain containing 4)
- NIN (ninein)
- TFAP4 (transcription factor AP-4)
- HERPUD1 (homocysteine inducible ER protein with ubiquitin like domain 1)
- RNF149 (ring finger protein 149)
- ADAM9 (ADAM metallopeptidase domain 9)
- CYB5R4 (cytochrome b5 reductase 4)
- LUC7L2 (LUC7 like 2, pre-mRNA splicing factor)
- SLC25A23 (solute carrier family 25 member 23)
- RPIA (ribose 5-phosphate isomerase A)
- TMEM263 (transmembrane protein 263)
- RAD23B (RAD23 nucleotide excision repair protein B)
- PACRGL (parkin coregulated like)
- TEX30 (testis expressed 30)
- TMEM9B (TMEM9 domain family member B)
- MRE11 (MRE11 double strand break repair nuclease)
- RELA (RELA proto-oncogene, NF-kB subunit)
- PBK (PDZ binding kinase)
- CD24P4 (CD24 molecule pseudogene 4)
- CD83 (CD83 molecule)
- MYBL1 (MYB proto-oncogene like 1)
- KIF23 (kinesin family member 23)
- GLTP (glycolipid transfer protein)
- STK4 (serine/threonine kinase 4)
- PHC2 (polyhomeotic homolog 2)
- FITM2 (fat storage inducing transmembrane protein 2)
- TXNIP (thioredoxin interacting protein)
- USP12 (ubiquitin specific peptidase 12)
- CD24 (CD24 molecule)
- C9orf78 (chromosome 9 open reading frame 78)
- KDM1B (lysine demethylase 1B)
- VEGFA (vascular endothelial growth factor A)
- INSIG2 (insulin induced gene 2)
- CSDC2 (cold shock domain containing C2)
- RECK (reversion inducing cysteine rich protein with kazal motifs)
- NIPSNAP2 (nipsnap homolog 2)
- CD44 (CD44 molecule (IN blood group))
- ARHGEF3 (Rho guanine nucleotide exchange factor 3)
- ZNF226 (zinc finger protein 226)
- CFL2 (cofilin 2)
- TTC8 (tetratricopeptide repeat domain 8)
- SLC35F6 (solute carrier family 35 member F6)
- GBP3 (guanylate binding protein 3)
- KLHL12 (kelch like family member 12)
- PRC1 (protein regulator of cytokinesis 1)
- LATS2 (large tumor suppressor kinase 2)
- PCGF5 (polycomb group ring finger 5)
- VPS26A (VPS26 retromer complex component A)
- TMEM14A (transmembrane protein 14A)
- FAM13B (family with sequence similarity 13 member B)
- CNOT6 (CCR4-NOT transcription complex subunit 6)
- LMNB1 (lamin B1)
- TUSC2 (tumor suppressor 2, mitochondrial calcium regulator)
- ZHX1 (zinc fingers and homeoboxes 1)
- MARCHF4 (membrane associated ring-CH-type finger 4)
- SEPTIN2 (septin 2)
- NUP58 (nucleoporin 58)
- CENPF (centromere protein F)
- RABEP1 (rabaptin, RAB GTPase binding effector protein 1)
- FYCO1 (FYVE and coiled-coil domain autophagy adaptor 1)
- MED28 (mediator complex subunit 28)
